Gene set: g1s
Species: Homo sapiens
Database: Harmonizome dataset GeneRIF Biological Term Annotations
Set type: biological term
Association: gene-biological term associations from literature-supported statements describing functions of genes
Measurement: association by literature curation

Genes (142):
- ADRA1A (adrenoceptor alpha 1A)
- ADRA1D (adrenoceptor alpha 1D)
- AKR1B1 (aldo-keto reductase family 1 member B)
- AKT1 (AKT serine/threonine kinase 1)
- ANO1 (anoctamin 1)
- ATM (ATM serine/threonine kinase)
- ATR (ATR checkpoint kinase)
- AURKA (aurora kinase A)
- AXIN2 (axin 2)
- BAP1 (BRCA1 associated deubiquitinase 1)
- BARD1 (BRCA1 associated RING domain 1)
- BCAS2 (BCAS2 pre-mRNA processing factor)
- BIRC7 (baculoviral IAP repeat containing 7)
- BRCA1 (BRCA1 DNA repair associated)
- BRD7 (bromodomain containing 7)
- CCNA2 (cyclin A2)
- CCND1 (cyclin D1)
- CCND2 (cyclin D2)
- CCND3 (cyclin D3)
- CCNE1 (cyclin E1)
- CDC20 (cell division cycle 20)
- CDC25A (cell division cycle 25A)
- CDC6 (cell division cycle 6)
- CDH1 (cadherin 1)
- CDK1 (cyclin dependent kinase 1)
- CDK2 (cyclin dependent kinase 2)
- CDK20 (cyclin dependent kinase 20)
- CDK2AP2 (cyclin dependent kinase 2 associated protein 2)
- CDK4 (cyclin dependent kinase 4)
- CDK6 (cyclin dependent kinase 6)
- CDKN1A (cyclin dependent kinase inhibitor 1A)
- CDKN1B (cyclin dependent kinase inhibitor 1B)
- CDKN1C (cyclin dependent kinase inhibitor 1C)
- CDKN2A (cyclin dependent kinase inhibitor 2A)
- CSNK2A1 (casein kinase 2 alpha 1)
- CTNNB1 (catenin beta 1)
- CUL1 (cullin 1)
- DEFB4A (defensin beta 4A)
- DIAPH1 (diaphanous related formin 1)
- E2F1 (E2F transcription factor 1)
- E2F6 (E2F transcription factor 6)
- EGFR (epidermal growth factor receptor)
- ERVW-1 (endogenous retrovirus group W member 1, envelope)
- ESR1 (estrogen receptor 1)
- ESR2 (estrogen receptor 2)
- ESRRB (estrogen related receptor beta)
- FOXM1 (forkhead box M1)
- FST (follistatin)
- GJA1 (gap junction protein alpha 1)
- GNL3 (G protein nucleolar 3)
- GPC1 (glypican 1)
- GSK3B (glycogen synthase kinase 3 beta)
- HCFC1 (host cell factor C1)
- HIF1A (hypoxia inducible factor 1 subunit alpha)
- HOXB13 (homeobox B13)
- HRAS (HRas proto-oncogene, GTPase)
- HSPA8 (heat shock protein family A (Hsp70) member 8)
- IFT88 (intraflagellar transport 88)
- IGF1 (insulin like growth factor 1)
- JAK2 (Janus kinase 2)
- KDM4A (lysine demethylase 4A)
- KLF4 (KLF transcription factor 4)
- KMT5A (lysine methyltransferase 5A)
- KRAS (KRas proto-oncogene, GTPase)
- LZTS2 (leucine zipper tumor suppressor 2)
- MAPK14 (mitogen-activated protein kinase 14)
- MAPK3 (mitogen-activated protein kinase 3)
- MAPK8 (mitogen-activated protein kinase 8)
- MARK4 (microtubule affinity regulating kinase 4)
- MBD1 (methyl-CpG binding domain protein 1)
- MIF (macrophage migration inhibitory factor)
- MIR106B (microRNA 106b)
- MIR17 (microRNA 17)
- MIR20A (microRNA 20a)
- MIR224 (microRNA 224)
- MIR302A (microRNA 302a)
- MIR371A (microRNA 371a)
- MIR423 (microRNA 423)
- MIR490 (microRNA 490)
- MIR494 (microRNA 494)
- MPL (MPL proto-oncogene, thrombopoietin receptor)
- MSLN (mesothelin)
- NBN (nibrin)
- NEWENTRY
- NFKBIA (NFKB inhibitor alpha)
- NPAT (nuclear protein, coactivator of histone transcription)
- NRG1 (neuregulin 1)
- NUCLEOLIN (nucleolin multifunctional protein)
- NUDT5 (nudix hydrolase 5)
- PCLAF (PCNA clamp associated factor)
- PIK3CG (phosphatidylinositol-4,5-bisphosphate 3-kinase catalytic subunit gamma)
- PLAC1 (placenta associated 1)
- PLK3 (polo like kinase 3)
- PPARA (peroxisome proliferator activated receptor alpha)
- PRKN (parkin RBR E3 ubiquitin protein ligase)
- PRMT1 (protein arginine methyltransferase 1)
- PRNP (prion protein (Kanno blood group))
- PRP4K (pre-mRNA processing factor kinase PRP4K)
- PTEN (phosphatase and tensin homolog)
- RACK1 (receptor for activated C kinase 1)
- RAN (RAN, member RAS oncogene family)
- RB1 (RB transcriptional corepressor 1)
- RBBP8 (RB binding protein 8, endonuclease)
- RHOA (ras homolog family member A)
- RNF7 (ring finger protein 7)
- ROCK1 (Rho associated coiled-coil containing protein kinase 1)
- RPRD1A (regulation of nuclear pre-mRNA domain containing 1A)
- RRM2 (ribonucleotide reductase regulatory subunit M2)
- RUNX1 (RUNX family transcription factor 1)
- RUNX2 (RUNX family transcription factor 2)
- SELENOW (selenoprotein W)
- SFN (stratifin)
- SIK2 (salt inducible kinase 2)
- SIK3 (SIK family kinase 3)
- SKP2 (S-phase kinase associated protein 2)
- SLC7A11 (solute carrier family 7 member 11)
- SMARCA4 (SWI/SNF related BAF chromatin remodeling complex subunit ATPase 4)
- SPHK1 (sphingosine kinase 1)
- SPP1 (secreted phosphoprotein 1)
- SRC (SRC proto-oncogene, non-receptor tyrosine kinase)
- SSTR2 (somatostatin receptor 2)
- STAT3 (signal transducer and activator of transcription 3)
- STK11 (serine/threonine kinase 11)
- STK38 (serine/threonine kinase 38)
- STK38L (serine/threonine kinase 38 like)
- SUZ12 (SUZ12 polycomb repressive complex 2 subunit)
- TERT (telomerase reverse transcriptase)
- TFF1 (trefoil factor 1)
- TGFB1 (transforming growth factor beta 1)
- TLCD3A (TLC domain containing 3A)
- TLX1 (T cell leukemia homeobox 1)
- TM4SF5 (transmembrane 4 L six family member 5)
- TOPBP1 (DNA topoisomerase II binding protein 1)
- TP53 (tumor protein p53)
- UBR5 (ubiquitin protein ligase E3 component n-recognin 5)
- UHRF1 (ubiquitin like with PHD and ring finger domains 1)
- UHRF2 (ubiquitin like with PHD and ring finger domains 2)
- USP17L9P (ubiquitin specific peptidase 17 like family member 9, pseudogene)
- USP37 (ubiquitin specific peptidase 37)
- VRK1 (VRK serine/threonine kinase 1)
- XRCC5 (X-ray repair cross complementing 5)
- YBX1 (Y-box binding protein 1)
